# MAML1-RBP-Jkappa- ICN1 complex

Organism: Homo sapiens
Source: Gene Ontology annotations
Aspect: cellular component
Evidence codes: IBA biological aspect of ancestor; IDA direct assay

A protein complex that consists of the intracellular domain of Notch1 (ICN1), the DNA-binding transcription factor RBP-Jkappa, and the transcriptional coactivator Mastermind-like-1 (MAML1); the complex is involved in transcriptional activation in response to Notch-mediated signaling.

Genes annotated directly (3):
- NOTCH1 (notch receptor 1): part of, IDA PMID:16510869
- RBPJ (recombination signal binding protein for immunoglobulin kappa J region): part of, IDA PMID:16510869; IBA
- MAML1 (mastermind like transcriptional coactivator 1): part of, IDA PMID:16510869

Identifier: GO:0002193
Synonyms: MAML1-CSL-ICN1; MAML1-CSL-Notch1 complex; MAML1-RBP-Jkappa-Notch1 complex
Parent terms: is a protein-containing complex
